Gene list: cellular response to epinephrine stimulus
Species: Homo sapiens
Database: Harmonizome dataset GO Biological Process Annotations 2015
Description: Any process that results in a change in state or activity of a cell (in terms of movement, secretion, enzyme production, gene expression, etc.) as a result of an epinephrine stimulus. Epinephrine is a catecholamine that has the formula C9H13NO3; it is secreted by the adrenal medulla to act as a hormone, and released by certain neurons to act as a neurotransmitter active in the central nervous system. (Gene Ontology, GO_0071872)
Link: http://amigo.geneontology.org/amigo/term/GO:0071872
Set type: biological process

Genes (11):
- PDE4B (phosphodiesterase 4B)
- SIRT2 (sirtuin 2)
- PRKACA (protein kinase cAMP-activated catalytic subunit alpha)
- SNCA (synuclein alpha)
- ADIPOQ (adiponectin, C1Q and collagen domain containing)
- SLC9A1 (solute carrier family 9 member A1)
- ATP2B4 (ATPase plasma membrane Ca2+ transporting 4)
- KCNQ1 (potassium voltage-gated channel subfamily Q member 1)
- STAR (steroidogenic acute regulatory protein)
- RYR2 (ryanodine receptor 2)
- PDE4D (phosphodiesterase 4D)
